Compounds and their targets, Probes & Drugs
Organism: Homo sapiens

PD182171: NPFFR2 (biochemical pActivity 5.75); NPFFR1 (biochemical pActivity 6.8); KISS1R (biochemical pActivity 9.15; cellular pActivity 9.16)
KISSPEPTIN-10: NPFFR2 (biochemical pActivity 7.12); NPFFR1 (biochemical pActivity 8.33); KISS1R (agonist; biochemical pActivity 8.7; cellular pActivity 10.1)
AC-093: NPFFR2 (cellular pActivity 5.78); NPFFR1 (cellular pActivity 6.28)
AC-099 hydrochloride: NPFFR2 (cellular pActivity 6.11); NPFFR1 (cellular pActivity 5.56)
YTR107: NPM1 (cellular pActivity 5.01)
Phosphoramidon (Disodium): NPR (biochemical pActivity 7.5)
PD230265: NPR (biochemical pActivity 7.94)
PD194949: NPR (inhibitor; covalent)
Amyl Nitrite: NPR1 (agonist)
ERYTHRITYL TETRANITRATE: NPR1 (agonist); NPR2 (agonist)
PL-3994: NPR1 (agonist; drug target)
PD076374: NPR1 (biochemical pActivity 10.27); NPR2 (biochemical pActivity 10.27); NPR3 (biochemical pActivity 10.27)
CARPERITIDE: NPR1 (cellular pActivity 10.0); NPR2 (agonist; drug target); NPR3 (agonist; drug target)
nesiritide: NPR1 (cellular pActivity 8.22)
ULARITIDE: NPR1 (modulator)
vosoritide: NPR2 (agonist)
cenderitide: NPR2 (agonist); NPR1 (agonist)
MCUF-42: NPR2 (agonist; biochemical pActivity 6.1)
M372049: NPR3 (antagonist)
AP811: NPR3 (binding agent; biochemical pActivity 9.3)
NPR-C activator 1: NPR3 (biochemical pActivity 5.06)
PD076254: NPR3 (biochemical pActivity 7.86)
AP 811: NPR3 (biochemical pActivity 9.32)
SFKN-NH2: NPSR1 (agonist; biochemical pActivity 6.93)
RTI-118: NPSR1 (antagonist)
SHA 68R: NPSR1 (antagonist; biochemical pActivity 7.06)
QA1: NPSR1 (antagonist; biochemical pActivity 8.0; cellular pActivity 7.96)
GI-506782: NPSR1 (biochemical pActivity 4.5); FTL (biochemical pActivity 4.75)
WAY-300281: NPSR1 (biochemical pActivity 4.6)
PD232816: NPSR1 (biochemical pActivity 4.6); F2 (biochemical pActivity 5.82)
WAY-388657: NPSR1 (biochemical pActivity 4.6); IMPA1 (biochemical pActivity 4.55); RXFP1 (biochemical pActivity 4.6)
WAY-311340: NPSR1 (biochemical pActivity 4.6); KDM4E (biochemical pActivity 4.45); RORC (biochemical pActivity 5.98)
WAY-646457: NPSR1 (biochemical pActivity 4.6); LMNA (biochemical pActivity 4.95)
PD230670: NPSR1 (biochemical pActivity 4.6); PF3D7_1443900 (biochemical pActivity 6.2); HSP90AA1 (biochemical pActivity 6.14)
PD228718: NPSR1 (biochemical pActivity 4.6); RORC (biochemical pActivity 4.93); ALDH1A1 (biochemical pActivity 4.65)
PD125097: NPSR1 (biochemical pActivity 4.6); RORC (biochemical pActivity 5.05)
JEDI-852: NPSR1 (biochemical pActivity 4.7)
WAY-613419: NPSR1 (biochemical pActivity 4.8)
WAY-625234: NPSR1 (biochemical pActivity 4.8)
PD217966: NPSR1 (biochemical pActivity 4.8)
